# TG(22:5(7Z,10Z,13Z,16Z,19Z)/o-18:0/22:6(4Z,7Z,10Z,13Z,16Z,19Z))

Organism: Homo sapiens
Source: Harmonizome dataset HMDB Metabolites of Enzymes
Set type: metabolite
Association: protein-metabolite associations by manual literature curation
Measurement: association by literature curation

Genes (34):
CPT2, SLC27A1, LPL, PLB1, P4HB, APOA5, PNPLA4, CPT1B, LIPE, DGAT2, MGLL, MOGAT1, APOE, APOB, CETP, LIPF, MTTP, DGAT1, LIPG, PNPLA3, CEL, MOGAT2, CD36, APOC3, PNLIPRP2,
APOA4, PNLIP, MOGAT3, APOA1, LIPA, LIPC, CPT1A, CES1, PNLIPRP1

Link: http://www.hmdb.ca/metabolites/HMDB55892
